# ERF15 binding targets (part 1 of 2)

Organism: Arabidopsis thaliana
Source: Plant Cistrome DAP-seq (O'Malley et al. 2016)
Assay: DAP-seq on PCR-amplified, unmethylated leaf genomic DNA
Peaks: 15994
Target rule: peak summit from 1,000 bp upstream to 200 bp downstream of the gene start

Genes with a peak near their start (5144):
AT2G44800, CKA2, AT4G36808, HB-12, AT5G04060, AT4G14120, DER2.1, AT3G61010, AT3G28155, AT1G58602, RPL24, AT4G31060, FHY1, AT5G09655, AT1G31840, AT4G00695, AT5G15853, AT1G76840, AT3G13225, AT3G21290, EXL4, EMB2369, DEG15, AT2G35880, AT4G26010,
AT3G05725, PUR4, AT5G01175, AT2G42770, AT2G28960, AT4G02160, EMB1873, AT2G18917, AT5G05480, CKX7, AT4G27530, MRPL11, AT3G06210, ENODL15, AT5G27410, HAG1, ICK3, AT4G24880, NAGK, STY46, AT1G22470, NF-YC1, AT2G20100, AT3G13030, AT5G59130,
AT5G38790, AT3G05425, AT4G16490, AT4G30150, AT1G69000, AT3G61240, ABCG43, AT1G65090, PSK6, AT1G05960, AT5G56050, AT5G09780, U1.5, AT5G07650, AT1G02710, AT5G01670, AT2G05645, AT3G30220, FLS6, AT1G61770, AT5G15060, AT5G28090, AT2G44030, NHL3, AT5G17670,
AT5G25754, RHD1, SCI1, AT5G28615, MFP1, AT1G48450, AT4G25315, AT2G34360, AT4G19390, AT2G20250, AT5G32440, AT2G42230, AT2G26511, GLCAK, AT3G54510, ALPHA-VPE, GGP3, CLL1, AT4G14730, RPL3P, AT1G63980, AT3G41768, EMB2769, AT3G52105, AT2G03822,
AT5G15180, AT1G08710, PRF1, GSTU7, AT1G31870, AT4G32110, AT4G25670, CXIP4, AT3G10130, HRS1, OPT2, AT3G43110, AT5G10910, AT1G07170, CYP714A1, AT3G54520, AK-HSDH II, AT4G22980, UPS2, FLA15, SULA, AT2G39520, E1 ALPHA, NTM1, AT2G39910,
RRF, ENODL16, SOS4, AT1G02965, AT3G44830, PSBO1, AT2G35410, AT2G42780, AT2G20720, ATE1, OLEO2, AT1G60505, AT5G66860, EMB1303, AT4G20080, AT1G18280, AT1G56140, ECR1, emb2458, PAM68, ROXY2, AT1G79060, PLC1, AT3G05741, EPC1,
YLMG2, AT3G17675, PS2, PDF1.2c, B73, AT2G14850, XRCC3, AT3G09595, GCH, AT4G22350, AT4G39870, AT3G32905, CRCK2, WRKY33, AT1G57660, AT1G47940, AT5G15805, RARE1, AT4G16260, AT3G63400, AT3G55252, MAB1, AT2G16365, AT1G62250, AT3G52860,
AT2G06000, AT4G13500, AT1G42430, TAF11b, AT3G20800, AT1G34150, PDAT, AT4G36510, AT5G01910, NFU1, AT3G02080, CAK1AT, AT4G14315, AT3G09890, AT1G15970, AT5G57460, STE1, AT1G01920, AT2G21237, AT5G12280, ERF6, AT3G58110, AT5G41109, NAC003, AT1G25300,
EMP1, NAC060, ADR1-L2, AT1G67920, TAPX, AT4G38710, VPS60.1, PPAN, PRXR1, AT1G15400, AT2G42720, AT3G27610, CLPB3, PARG2, AT5G15710, AT2G19130, AT1G32690, HSFA1E, AT4G09070, AT3G23600, AT3G50270, AT1G27480, MBF1C, AT4G31210, AT3G56790,
iPGAM1, LUL4, pde191, AT3G52270, AT1G16480, AT2G42060, AT3G26140, AT1G73430, COP9, AT4G38495, AT1G30800, IMPA-7, AT2G01640, AMY2, AT1G11220, AT1G76954, WRKY58, PDF1A, AT1G76220, AT1G11060, AT3G48810, AT5G51440, U6-1, PBD2, AT3G07820,
AT1G48840, AT4G02465, EMB2771, AGP13, ELC, AT4G08580, HBP1, Phox4, AT2G42550, AT1G73550, AT4G30750, AT3G21380, AT3G08920, AT3G26720, FKBP15-2, AT4G29415, AT2G31580, AT3G53170, AT5G47940, PLA2A, LUL2, PLIM2c, TOP1BETA, AT4G13550, SK13,
AT3G43740, AT1G69300, CINV1, AT3G61670, AT1G74450, AGO3, FCLY, AT3G45030, p24delta5, AT4G34320, AT3G45880, AT5G40080, BGAL14, AT5G56140, NF-YA6, AT1G09160, AT3G52390, AT5G48835, AT5G28931, AT2G33840, ESE1, PHT4;5, AT3G04650, AT3G08630, GRP2,
AT2G41225, AT3G51110, AT5G53480, AT5G18525, ARFA1D, CRR21, AT1G02575, AT1G21975, scpl35, AT3G57700, AT-HF, AT5G44760, AKR4C11, CPB, AT5G44569, BUB3.1, AT2G34590, AT4G31350, RLP26, AT3G61260, SOT18, AT1G02330, AT1G34160, RPP5, AT5G10110,
PMT2, MBD4, AT5G65000, CYP707A2, AT4G15242, AT4G28162, SAUR21, PSKR2, AT1G08390, AT2G20790, AT5G50890, FMO1, LD, AT2G29770, NERD, AT1G14470, AT1G22860, AT5G65660, AT5G06480, AT4G19920, AT3G14740, AT3G43250, AT1G33350, YLS9, ABCG32,
GAMMA-VPE, MIR158a, AGP11, AT3G45770, AT1G33430, EXPA13, AT1G63420, ZFP10, AT3G61560, LSMT-L, AT1G80865, AT3G45490, TET15, AT4G39952, AT1G62080, AT5G58160, AT2G44525, AT5G40670, SLP2, AT5G02815, AT2G21670, RAD23C, BIL4, AT3G25810, AT4G11655,
AT3G61715, WRKY22, IAR3, AT1G11050, AT1G52490, LOV1, SMT1, AT2G26500, FPA, NDP1, FTRA2, FUT12, AT1G34360, AT1G73460, AT1G06750, AGL39, EMB2788, PHR1, RECA1, AT3G46730, PUP14, FES1, AT4G05380, SAUR27, ABCC14,
AT2G20060, AT3G03100, MAK10, AT3G27330, AT5G44660, GA3OX4, AT4G15750, AT2G30690, AT3G58890, AT2G21690, AT5G54215, HB20, SPR1, PRA1.H, PHYD, RIN1, PIA1, AT2G33735, AT1G48830, AT3G20820, AT3G02700, MEE4, AT3G51290, GPX6, AT5G55960,
AT4G15730, NHX2, SRO2, AT3G23325, AT5G19570, AT3G54750, PRA1.B6, AT1G71500, SFC, AIRP2, NDA1, DYW1, KCS20, SEF, GH9B8, AT4G31000, AT4G15000, AT4G12710, WRKY68, ASG1, GRX4, PGR5, AT5G19370, AT5G59770, PRK6,
BXL1, CHI, PIP1;5, SBPASE, SIRANBP, AT4G11170, OTP85, AT3G50751, AT1G26740, EXO70F1, UBC32, AT2G37730, APY1, AT3G53630, AT5G62350, AT2G24615, AT5G40660, AT4G03370, AT3G23420, AT5G46660, AT4G10030, AT3G02650, ET2, AT2G36854, AT1G03687,
AT5G36280, AT1G10980, TSC10A, SYP122, AT2G42650, COL3, AT2G02160, EMB3103, AT3G09720, AT1G21160, AT2G28460, CIL, HLS1, AT5G67510, AT4G30910, NAC050, AT3G43120, AT1G08800, AT1G04945, AT5G01650, AT3G03290, QWRF6, AT1G50910, AT5G19050, CER7,
AT3G29633, AT1G16500, AT3G49925, AT1G13380, AT2G17525, AT1G79260, AT2G36970, cPT1, UBP7, AT5G22730, TPLATE, RCD1, AT5G51680, AT1G80060, AT2G47350, AT2G24360, AT1G51230, CNI1, AT1G58050, AT3G14120, GATL2, GRIK2, AT4G33355, AT1G03020, AT3G05000,
AT2G22360, AT3G55960, SAR1, WIP3, AT2G46900, PRSL1, AT1G72120, AT5G01980, AT2G04410, SNC1, LURP1, AT3G27630, PFK6, AT1G44780, AT5G63168, AT3G15280, AT1G23710, PNM1, AT1G11390, ZIP1, AtATG18a, AT5G41940, RVE8, AT5G55220, CKB1,
AT1G51172, AT2G45780, AT3G01311, WIN1, ABCA1, AT3G61825, AT4G38932, CID7, ILP1, RPL12-A, AT5G19300, FRS3, AT5G20060, AT1G12030, AT1G75335, AT5G66710, EPS1, AT1G02360, AT5G51110, AT2G45161, IQD30, AT1G19025, GCL2, AT5G11820, AT1G15165,
AT3G26590, AT4G10740, AT3G02290, AT3G13223, AT1G50780, Mik, AT2G01810, AT5G22620, ASN3, CSI1, AT5G20580, AT2G37690, GILP, AT2G19790, ATK5, AT1G20110, AT1G78280, AT5G05990, AT4G14226, GPP1, AT5G15640, PSBR, AT1G79420, 4CL8, AT4G32600,
AT3G44428, RLP45, GAUT3, UBP2, WRKY45, SUS2, AT4G38090, AT5G24450, PAD1, AT3G58180, BSK3, TUB1, AT4G05370, HK5, ARF6, AT5G43420, AT2G21190, ALN, PTAC6, AT3G61790, IAGLU, AT1G25375, RPH1, AT2G31345, MLP28,
AT1G27090, AT3G04490, AT2G21780, AT5G63550, AT3G62000, AGO1, AT3G56200, AT5G52160, AT3G61100, AT2G15580, AT5G36960, AT4G16155, AT1G67430, AT3G63320, RAP2.11, AAP8, STOP1, TDR1, AT4G05490, AT3G58660, HSD5, AT1G15175, OSM34, AT5G50410, MAPKKK18,
MRB1, AT2G02410, AT3G60480, AT4G01328, AT4G28020, AT1G80750, AT3G01210, AT4G35380, SAC52, AT3G07910, AT1G74929, SIR, AT4G14900, AT3G26010, AT5G26890, MAKR4, FZR3, PDE247, AT1G64650, AT2G08986, AT1G20290, AT3G15180, AT2G43760, AT5G07570, AT2G05910,
AT1G18680, AT2G44630, ACO2, NAC006, PKS2, AT4G22720, AT3G51720, AT1G11510, UGE2, AT1G23180, KDTA, mtACP2, AT3G09550, CCR2, AT5G48730, TIP2, AtS40-3, RPT4A, AT1G15810, PSBTN, AT3G42148, PTP1, NKS1, AT1G56700, PP2-A15,
AT1G79540, AT3G62200, AT5G35380, AT1G20310, AT3G56610, AT1G60230, CPK5, AT1G04840, ALF4, AT2G24060, ZAT7, AT5G35525, AT3G03890, AT4G24070, CIPK9, AT3G41979, NF-YC4, GSL1, AT1G28390, ftsh10, AT3G02065, TUB7, AT1G33290, AT1G01910, AT1G64130,
AT2G41040, SEN2, AT3G48209, ATPQ, AT2G43140, AT2G04390, AT4G16220, AT1G76720, YLS5, AT5G02615, AT2G25310, HKL1, AT1G55240, AT4G29480, AT3G01313, AT4G33730, CT-BMY, FDM1, AT4G38092, AT3G49115, AT4G04223, AT3G51644, ENO1, AT2G46250, AT1G09820,
PP2A-2, AT5G56369, CER9, COR47, FBS2, AT1G62790, ATLP-1, AT3G23350, TRX-M4, ATKDSA2, SIB1, AT3G21755, EIF2, AGO5, AT4G10950, LHB1B1, AT3G48620, AT4G26120, GT2, AT3G14390, AT2G35040, EDA10, CW9, AT1G23890, PIP5K5,
AT2G35450, emb2742, CID13, AT5G14990, PRS3, AT1G77530, AT2G43560, AT3G21660, AT5G20670, AT3G51470, Cpn60beta2, PPR2, AT5G54920, AT5G62080, MAP1A, AT5G60460, GH3.3, NRPC1, NAC015, AT5G40960, AT1G47271, AGC1.7, AT5G16286, ABR1, COS1,
AT5G10060, AT1G77570, TAR1, FLA13, CLPS3, KRP6, AT5G61590, AT1G70220, AT2G06667, AT1G10310, NAC004, AT2G26790, AT1G71740, AT4G12280, AT3G29330, AT2G31820, AT5G58530, CSLB01, PP2-B1, AT1G06200, SKS6, AT5G62930, HB34, AT2G32220, AT1G27135,
AT5G51770, AT1G63550, PDE312, AT2G24395, DFC, ATU2AF35A, MYB97, AT3G24068, AT4G27875, CFIM-25, BT1, YAK1, AT1G65230, AT5G27470, ARAD2, AT5G11230, AT3G22410, RHA3A, MAPR3, AT3G58980, HOL2, UGT78D2, PCN, AT4G18250, AT5G50460,
AT2G18150, ATL63, AT1G54680, AT1G13340, AT4G29700, PRMT3, AT1G20760, AT1G53760, AT2G14700, AT5G22720, AT3G01961, AT3G60980, HSP93-III, AT4G11216, LHCB4.2, AT3G51190, PSAH-1, AT2G47250, TKL, SUT4, AT1G49870, AT1G73480, ATMDAR2, AT1G73320, AT2G17033,
AT1G50220, AT2G48000, AT3G02530, CYP707A3, AT3G45740, GAF1, AT1G27170, AT1G44085, AT5G48830, AT2G39160, JAZ6, MAP2A, SS3, AT5G58990, AT4G33060, AT3G51650, AT2G01480, AT4G36520, AT5G58720, CHR4, TRH1, AT3G53580, AT1G79220, CYP83B1, AT1G68905,
AT5G05670, SDH4, AT5G67090, AT2G22600, CUTA, AT4G11355, AT1G12180, PDLP6, AFP2, UGT85A2, AT5G16230, AT1G44960, AT5G47690, AT2G17442, AT2G15180, ATG8G, LSF1, AT1G12170, AT4G23030, AT5G45700, ORG4, DTA4, AT5G20890, AT5G65040, AT4G17085,
AT4G01455, AT3G07460, MS3, AT5G16700, CKX3, AT2G37870, AT5G04000, AT1G55265, AT3G01060, AT1G73066, AT3G63390, AT1G62160, LpxD2, ASHH1, AT3G13020, AT4G26880, PDE327, AT5G25590, PUM13, AT1G43770, PHB3, AT2G29590, PQL3, AT1G24350, RPT2b,
AT3G27420, AT4G26385, KUF1, AT4G40040, PLL1, AT3G17490, WPP3, AT1G79210, AT2G35580, MAA3, ZFHD1, OCT2, AT1G64120, AT5G55508, AT2G36670, AT5G65560, AT1G65080, OCT3, UGT85A7, NLP1, AT2G22030, DPE2, APPR6, DEAR2, AT5G50840,
AT5G19480, AT2G27740, AT2G27730, AT4G30010, AT4G26670, AT1G80470, ADT2, AT4G31980, ACR5, AT1G78760, AHP5, PSL4, TRO, SPPL5, SIP2, AT5G12010, AT1G35420, ROS3, AT3G47110, AT1G53330, AT1G53690, ARP7, AT5G03350, AT5G40847, AT1G33415,
AT1G15540, CYCA3;2, AT4G37110, AT5G09580, AT2G43580, SDH2-1, AT1G06880, AT3G01830, APTX, AT2G25964, AT3G25660, UGT85A4, PAP22, CLT2, AT2G30220, AT1G63300, DGS1, AT1G21520, AT3G15110, SAUR28, AT3G49190, AT4G36515, AT4G21720, AT2G43780, AT3G60960,
AT7SL-1, AT3G54100, AT2G25640, XXT3, AT3G30235, DJ1F, AT3G08820, PIN4, AT3G30770, AT3G54625, AT2G44870, CBL3, AT5G32613, GAMMA-ADAPTIN 1, SK20, AT2G44040, AT3G11460, AT2G45360, NAP7, CRK3, AT1G11380, AKN2, EMB2765, AT1G36020, PK3,
AT5G55100, AT1G63860, NF-YA3, SNRK2.1, AT1G17860, RABA4a, AT3G55680, AT5G44940, AT4G10300, AT3G15357, AT1G68945, IAA10, NTT, GLYI4, PSAD-2, RPS15AD, AT3G13740, AT5G65550, OEP6, EXLA2, NFU2, GLR3.6, COBL11, MIR405a, LYM1,
Y14, AT3G18530, AT1G56130, AT2G47530, AT1G29450, AT5G13340, AT2G19050, CIPK7, GDU2, AT5G61865, AT5G25475, AT3G50880, AT5G16330, AT1G49610, ABCI12, AT3G55573, NUDT2, TLP2, PIN1, AT1G79300, AT5G60730, HDG10, AT5G66052, AT3G62710, AT3G14595,
AT3G01380, AT3G19360, PRMT1A, AT2G33940, AT1G12250, AT4G34290, AT4G38140, AT1G80130, AT5G59960, AT3G47940, AT5G55210, AT2G41705, AT1G19720, AT2G45620, AT1G21000, RS31a, AT5G45950, AT4G38840, AT5G37050, AT4G01040, AT5G56365, ERF9, AT5G22150, AT2G27505, AT3G47530,
HMA5, AT2G16019, AT2G41120, AT3G56120, AT1G48650, PAP9, AT2G28790, SYN1, PP2-B11, AT1G05925, AT4G05091, AT2G14860, G1, NAC064, AT2G27570, AT5G65005, AT3G18210, HDA7, AT3G04525, AT4G26005, AT1G05450, SCO1, PRMT10, ATRAD17, AT2G23940,
AT2G15630, MAP65-5, AT5G35890, AT1G11630, AT4G19110, AT1G66430, CRT3, AT4G24026, HDH, AT1G31690, GDU5, AT5G13600, AT3G25210, TRXF1, PMM, HSFA1D, DLAH, REN1, EXPB2, GSTU6, AT4G00585, AT1G33860, AGL75, AT3G17780, AT1G12244,
CDC48C, AT1G80745, PAB4, AT1G14970, AT2G14635, AT1G52470, AT2G05812, TOM20-2, AT5G58410, FNR2, AT4G12060, AT2G01010, RAD51C, AT5G45780, OXA1L, CLE1, AT4G24175, ALA1, AT4G39230, AGP19, ZF14, IMPL1, AT1G14430, RPS6, AT1G60750,
AT3G06142, AT1G74730, AT1G29680, AT4G16215, ELF6, PDE334, AT1G20100, RPN12a, AT5G65615, AT1G03106, AT1G62181, AT4G39235, AT5G60700, AT3G15780, AT5G52950, AT1G19680, AT5G47930, AT1G23660, AT2G21700, CPK16, AT5G57410, GH9B5, ERF11, RBL7, PAH1,
AT4G15980, HXK2, AT1G64150, AT5G14690, AOX1A, AT5G57200, AT5G06810, LINC1, AT5G52960, PDF1.5, TAS1C, AT5G11550, RDUF2, SEH1H, AT5G53440, AT1G21651, AT5G22970, GTF2H2, PDE338, AT2G40660, AT2G23110, MSRB1, VDAC2, AT3G03610, AT1G01670,
ACBP5, NACA3, AT3G21371, CRK24, AT5G46580, AT5G27860, AT1G27470, QWRF9, RABA1g, AT5G05550, AT3G60780, AT3G58480, AT5G52430, NF-YC3, HSC70-1, TTA2, GAUT2, J2, FIP1, AT2G21120, CYP71B9, AT1G65820, AT5G25240, PDF1.2b, AT5G04710,
NAC3, MVD1, AT3G02420, CARAB-AK-LYS, AT1G04445, ATAF2, GSH2, AT3G53970, AT4G24110, AT1G09483, AT1G51055, AT2G45590, AT1G59710, AT4G03610, RLK902, AT2G26600, MC7, AGL93, FRL2, AT1G04040, AT3G16710, AT1G73820, AT1G51310, AMK2, LAS,
AT3G26460, CPD, AT5G04885, AT1G31990, AT4G30230, AT2G43090, AT1G27420, PP2A-1, BON2, AT3G52790, AT1G35880, FER4, BIP3, AT5G55505, AT4G17410, AT3G43583, AT1G04420, COX17, AT1G21660, GTE8, AT3G28899, LSP1, RLP14, SNRK2.3, AT5G08660,
NOF1, AKINBETA1, ZKT, AT5G13350, AT3G57480, AT2G29800, AT3G51570, AT1G56090, PMSR3, AT4G28405, AT5G46090, AT4G01593, AT4G25710, AT2G01020, AT4G39570, SOL1, AT5G41580, SYP42, PIP1A, GGPS6, AT5G61412, sks5, NUDT22, AT1G77540, AT1G27590,
AT1G32780, AT2G37555, ENODL7, AT1G25520, SK5, AT1G78265, AT4G32670, IPP2, PUM23, AT1G66900, PYRD, AT3G04890, ATI1, PEP, RPS2, OFP12, AT1G57770, scpl37, CAF1b, AT5G20050, AT1G69587, AK3, emb1967, AT4G28290, XID,
AT1G66820, AT1G77480, AT3G10405, AT1G11655, AT2G01021, AT5G04800, AT1G64142, AT2G47830, AT1G75600, AT3G07530, EXO70D3, LDL1, MAD1, AT1G27752, PDIL5-1, AT1G11540, ZFP5, AT5G54780, DGAT2, AHG2, AT1G52270, AT4G40070, AT4G14090, CSN6B, AT4G21660,
AT3G28370, STN8, AT1G51570, ATRPAC42, RPS15, AT5G12320, AT2G33550, AT2G03380, EIF3B-2, AT1G16430, NRPB8B, ECT3, AT1G23965, AT4G30330, AT1G21327, AT5G41890, CIPK18, IMD3, AT5G66816, DTX35, PIFI, AT5G55135, AT2G31018, ABCG12, AT1G13820,
AT1G32660, AT1G07795, AT5G19950, AT4G02090, EXO70D1, AT2G21680, AT4G29310, AT3G22070, DRT102, AT2G43550, AT2G34380, AT4G30790, AT1G30930, AT3G05250, AT4G25550, AT1G80960, AT1G72270, AT1G32650, AT1G75200, AT3G05570, AT2G44175, PRA8, CalS7, AT4G14240, AT5G02430,
TAF15b, AT2G27060, AT1G06210, AT5G20790, AT5G55610, TOM7-2, AT5G49850, AT3G61800, TPS02, cpHsc70-1, AT3G13686, AT3G57310, AT5G38820, NQR, AT1G80780, A/N-InvC, AT2G31410, AT3G17845, AT3G03150, WRKY26, AT4G28890, PP2-A14, AT1G07020, AT1G17665, CAB1,
SIGC, PCL1, AT2G36570, AT5G53260, AT5G11600, AT3G52730, HSFA9, AT2G16020, AT4G25680, AT3G61810, NDL1, AT5G20660, NSL1, AT4G38781, ADNT1, ASE3, GEK1, AT5G59650, BBX21, TRM82, AT5G16280, AT2G46540, AT3G27825, AT3G02190, AT5G14850,
FC1, AT4G09647, AT3G51270, AT1G67910, AT3G24506, TTG1, SRG3, AT3G54530, LBD4, SIEL, AT2G10921, AT3G03180, AT1G19460, AT5G49138, SNRK2.4, IAA29, AT5G11420, AT5G38810, CYP97B3, AT4G23540, FDM3, AT2G42560, UMAMIT42, AT1G71070, ATARD2,
AT4G20390, RPA2, AT2G42710, E2F3, PAD2, AT5G19420, AT5G05320, ZDS, AT1G18265, AT2G43590, PME2, AT2G33847, AT5G49110, AT2G15185, AT2G18860, AT1G14670, AT5G57760, ARR6, AT1G44125, ZIP3, AVA-P4, AT5G08780, UMAMIT1, AT1G19490, SKIP5,
BGLU7, AT5G42770, GSK1, AT5G42570, AT3G09480, AtMT4b, AT2G23348, emb1513, AT4G13190, AT2G14500, MIR823, RABC2A, AT4G31200, NRPD1A, AT1G63810, AT3G13180, AT3G17160, AT2G22400, AT5G11310, AT1G05740, BAM6, AT1G07920, AT2G35050, AT1G53325, AT1G58060,
AT4G31520, STT3A, AT2G02061, AT3G47070, AT1G19840, AT2G30760, EXO70H4, AT5G02950, VPS9A, FAR1, AT5G16460, NodGS, AT4G38200, ACI1, KAT3, AT3G49560, AT5G40500, UDG4, AT3G30222, AT3G09585, MED9, AT2G34540, AT4G23500, BPS2, AT4G30570,
PEX1, ZYP1b, AT2G39530, AT1G66780, AT5G53750, AT4G35730, AT3G49200, RHL2, AT5G24690, AT3G63480, AT1G16740, PLA2-GAMMA, G6PD2, AT1G44224, AT4G28550, PDLP7, AT1G03103, MIR844, AT1G69290, NAC069, AT3G01820, SR34b, ABCB20, AT1G76250, AT3G62528,
AT5G04070, SLAH2, LRX3, AT5G44540, AT1G23850, AT1G49570, AT1G33840, CMT2, AT1G16800, FRO3, ABCG40, AT3G42786, AT4G09100, AT3G29170, RDM1, GPAT4, AT3G16990, HA2, AT1G27200, AT2G30560, AT1G03560, AT3G59980, AT3G07250, AT5G16340, ADS2,
AT3G02390, OZS1, AT3G24690, AT1G56540, AT5G19070, AT5G52380, AT1G12160, AT3G15111, AT5G16285, AT2G35859, SUC5, AT2G36200, AT2G20940, AT1G50510, WPP2, KCS11, AtCaN2, AT1G05930, AT1G04930, AT2G03110, AT2G33793, AT2G35390, AT4G39838, AT4G26390, AT1G16489,
LFR, AT5G22340, AT2G02440, AT1G01810, AT2G47410, PAB2, AT1G31730, POLD4, AT1G56085, AT5G01760, TOC75-III, AT3G28750, AT5G65180, FEZ, CHR8, AT4G26600, AT4G38030, AT3G45310, AT1G05380, Tic20-II, AT5G11000, AT4G25672, GUN5, AT2G39280, AT1G60913,
SEC5B, AT3G25573, AT3G52440, SK21, AT4G18335, OTC, AT3G41761, AT5G55680, AT1G60525, ABCG31, JMJD5, WRKY35, AT4G02655, AT1G53430, AT4G00530, AT1G73940, AT3G51265, FASS, AT2G37035, AT4G28670, AT4G25635, CLO4, AT1G57650, AT4G16748, AT4G25070,
AT59, AT5G28750, PRA7, AT5G42560, HBP5, AT4G01870, ATGSTF13, AT4G22240, AT4G02370, SCA3, AT5G10900, AT3G13882, SRS5, AT1G55950, AT1G52825, AT5G57567, HTB1, ATG18C, ABCB3, AT1G79770, AT2G48090, SUC9, AT4G12010, AT1G74456, RP1,
GLDP2, AT1G64140, AT1G18470, PRA1.B2, TRM25, ATVPS33, LBA1, AT3G57570, MGT9, AT4G25719, AT5G01870, VSR7, AT4G33720, AAP3, AT5G62650, CYP71A28, CRD1, AT1G65070, AT3G47830, AT2G24410, WDR5b, AT1G10350, AT3G63020, AT3G57470, AT1G53640,
RPL3B, AT1G02550, FLOT1, 2-Cys Prx B, COL5, AT1G02190, AT3G11250, SGR9, UGT78D3, AT1G54670, AT5G14011, AT1G74280, AT2G47280, AT2G07280, TPK2, VFB1, STP12, ACT11, AT5G49430, AT5G57370, ABCA2, AT2G30550, Z-ISO, AT3G53830, NCED4,
AT3G26040, AT1G74370, ACR8, AT1G71060, SIRB, AT5G38780, AT1G05780, PHT4;2, AT1G55930, AT4G08867, AT5G25770, AT4G32265, AT3G04350, VDAC4, AT1G06380, RECQ4A, AT5G42320, AT2G35920, LOX1, AT3G13150, AT5G40510, PRMT6, AT5G27390, AT1G06475, AT3G06545,
AT4G10800, AT5G43120, AT4G31075, BI1, TIF3H1, AT1G56180, GG1, ROC3, AT1G07070, AT3G02880, AT2G43370, CCR1, AT2G15610, AT5G60030, AT1G20580, AT1G12630, AT5G55070, AT3G58610, BBX32, AT1G20170, AT5G64710, CEJ1, ATXR2, AT1G66620, AT5G50830,
AT1G54930, AT3G07115, AT3G01316, AGL30, AT1G73110, AT5G12040, AT2G27480, DIN11, AT3G01520, AT1G72740, AT1G72410, AT1G80325, AT1G62410, FRA1, CYP706A1, AT3G53140, MEE15, AT5G17000, AT3G17530, AT5G27370, AT2G03300, AT2G15292, AT4G19380, TBL27, AT3G52210,
AT5G65570, AT3G26630, RIE1, PCME, AT4G27980, H2AXA, EDA9, AT3G46600, AT5G19890, SPDS2, AT1G02074, AT3G03130, AT3G17770, AT1G30070, AT4G28170, AT2G44510, AT5G05795, AT5G18407, AT1G08410, AT5G55855, AT5G56810, CEN2, GT18, AT1G03520, AT5G03100,
JMJ14, LPA1, STL2P, AT1G09157, AT2G35615, AT1G01870, AFH14, BGLU17, SKU5, CYP89A2, HSP60-3A, AT2G47020, AT5G03870, AT5G58980, MKK5, EXO84B, AT2G15345, AT5G06330, AT1G78910, RHB1A, AT1G48210, SLG1, AT2G47115, CHX20, DBP1,
AT5G61660, HEN2, AT1G47340, AT5G14720, BEH4, AT5G44820, PRMT11, AT1G02300, AT1G07128, AT2G25650, AT5G27970, AT4G34265, AT2G32600, HYP1, AT5G07140, AT3G54060, AT2G36295, AT1G53440, AT5G44320, AT5G19110, CYP81F3, SETH5, AT5G25070, AK-LYS1, PUP10,
AT1G54590, SGT1A, UNE10, GRP20, CCS, APG10, ACD11, AT3G06470, AT3G01705, ELO3, RLP16, IQD27, ALDH10A9, ACA4, AT5G10710, AT2G16790, LCV3, AT3G56870, UBC28, PPa3, AT5G22355, AT5G10130, AT1G51580, AT1G05070, XIF,
AT3G26930, AT2G41130, CML23, AT5G49280, AT5G12920, AT3G01324, AT2G28990, CUE1, AT3G18310, AT1G20380, ATSRL1, TEX1, MSS1, AT4G33970, AT3G06665, AT3G03370, AT3G28650, AT5G64320, AT5G57345, AT2G17190, SEC10, AT3G21330, AT5G66005, AT5G45060, DRT112,
AT1G18335, GLT1, PYL6, RHC1A, AT2G20930, APK4, MOS2, AT4G02820, AT3G57120, AT1G15230, AT4G39986, AT2G25760, PIPK11, GSTU14, AT2G46930, AT2G18980, AT4G30097, AT4G21780, AT3G22980, NTRC, AT5G23535, RIC3, AT2G43690, MEE12, AT2G01720,
AT1G72800, AT1G77420, AT4G20760, AT1G67670, AT1G73570, AT1G77370, AT1G78850, ROPGEF12, TIM23-1, AT3G20650, ABCC7, GPDHp, ARI8, AT5G52720, AT1G30250, AT1G79780, AT4G20310, AT3G13500, AT2G42950, UCC2, TCP8, RABH1a, ATA27, LTL1, AT1G04140,
AT3G50790, DBR1, ULI3, AT3G01860, QQT1, AT4G30872, AT5G20370, AT2G04235, AT4G26790, AT3G14480, AT2G20362, AT5G44330, AT5G07950, AT3G10526, CYP71B21, NAC066, AT4G31170, BIOF, AT5G52547, AT1G76470, AT2G24545, AT4G06599, XT1, AT2G20950, AT5G08565,
AT2G36480, AT1G70620, MCM8, AT1G71850, PERK14, AT1G04090, AT5G19960, AT2G16190, SMP2, AT2G35200, AT4G30310, AT5G67411, AT1G27008, AT4G39795, AT5G67220, MYB51, AT3G53430, AT3G22430, AT3G14075, HVA22K, mtACP3, MIF1, AT3G45243, PAL3, AT2G04050,
RLP50, AT5G17560, SULTR2;1, AT1G68770, AT4G34690, AT1G09470, AT5G21020, CPZ, AT4G26990, BRXL1, AT5G16470, AT5G06210, MSL6, AT3G48425, TLP9, AT1G14810, AMP1, NET3C, AT1G62780, Prx37, PSY1R, AT5G59385, AT2G26160, EMB2730, AT1G44770,
FMO GS-OX5, AT3G49320, AT2G42020, AT3G26147, AT5G03620, INDH, AT2G48075, IMPA-2, AT3G03060, CAP1, AT3G07620, AT2G38100, AGP20, AT5G61200, PHT3;1, AT3G05937, AT1G18440, AT2G07521, WOX10, STRS1, SSP4, AT2G22802, AT5G44450, AT3G23550, AT5G58030,
AT1G33850, DRM2, AAE5, AT3G14540, AT3G61680, AT3G01920, AT4G25290, RUS1, AT2G21860, AT5G44230, MET18, AT4G28420, AT1G29290, MCM9, AT3G18362, AT5G22190, AT3G03010, AT5G63080, ETFQO, AT3G02430, PI4K GAMMA 7, AT1G53285, AT3G47630, AT3G27416, AT4G32900,
IM, TL29, MIF3, AT1G06830, AT5G02960, PTF1, AT3G61290, AT3G41762, AT1G06030, ATCHX8, ADK1, PUM4, AT1G11040, AT5G59970, AT1G78990, EMB2752, FLU, AT5G08220, AT3G58470, AT4G19400, CSR1, AT1G19650, ABCB29, AT3G45638, AT1G60840,
AT4G28915, AT3G52900, PUB49, RHA1B, AT1G75210, AT5G01170, AT1G76830, AT1G29490, AT3G04540, NRPB10, AT5G66830, AT3G28200, AT2G23820, emb1796, VDAC5, AT2G04090, AT5G15700, FH4, AT3G44400, AT1G74240, AT1G06002, AT4G21820, EXO70H6, AT4G18820, AT1G55820,
AT3G60340, TPR6, AT1G12300, AT4G12700, AT1G62150, AT3G13140, AT2G44310, AT1G24290, AT4G23840, AT3G12502, AT3G56840, AT5G20550, AT1G73490, AT1G34040, Tic20-I, MED22B, AT1G48750, AT3G46450, AT5G63905, AT2G38365, AT1G60200, AT4G01990, TIM17-1, HXK3, AT1G80831,
AT4G28990, AT2G39620, AT4G10750, HCC2, SKIP2, RPT3, RMI1, NHX6, AT2G04940, TEL2, MC1, AT3G21690, AT2G01920, UBC20, AT5G26262, AT4G04790, PIF3, AT3G01790, AT3G02200, AT3G12730, ABCA8, RS2Z32, RPB5E, AT5G06180, AT3G21610,
BGLU46, AT5G61180, PDV2, AGL43, SHI, AT1G11440, AUG4, NRPB5, SULTR3;1, AT2G23540, AT5G03810, AT3G59840, AT1G62422, AT4G11870, AT1G76880, PPD1, MIR848, MPL1, AT2G01630, PAP85, AT1G01930, AT5G59410, AT3G62240, AT5G16235, AT4G13010,
AT4G17245, AT2G37980, AT5G10920, AT5G45910, AT2G19385, STY2, AT5G48040, AT1G32530, AT2G28600, AT3G15010, NAP1;3, AT1G57780, AT3G58600, AT2G35945, AT5G47460, AT3G49030, NFD1, MYB68, NAGS2, AT1G01570, AT5G47400, AT4G06701, ERO2, AT4G39753, AT1G32420,
RABA1c, TET4, FD1, AT4G28652, ITPK4, ROXY1, ELF7, AT1G76290, UBP21, AT5G38360, AT2G11623, AT5G27460, AT2G48080, AT2G40450, AT5G51795, AT2G18410, SEC15B, AT5G40490, AT1G20065, AT3G07200, TPPG, XTH13, AT1G77270, CNGC5, AT3G02760,
TLP8, HB26, AT3G28330, AT3G14760, AT1G50920, RBL, AT2G42910, AT1G24050, WNK4, AT1G08890, AT2G32415, AT2G33690, LBD22, AT4G36580, AT3G24200, AT3G57785, TRM10, BGLU3, UNE11, ACYB-2, DOT2, AT2G39415, MSH7, AT4G26480, AT4G31010,
ABCI21, IMD1, LAX1, AT1G07615, AT3G12290, GPX8, AT3G45525, CH1, ENODL2, AT5G67020, AT3G57210, AT5G58330, AT1G08210, AT1G19115, AT4G15080, AT1G02810, AT4G28010, SIGF, AT3G01850, GDPD4, AT1G22850, AT2G31990, AT5G02870, AT3G11591, AT1G65481,
AT1G19210, AT1G28140, AGL23, AT4G25730, AT5G16410, AT4G32140, BSK11, AT1G55880, AT5G10340, PHT3;3, AT3G51450, AT5G66090, AT1G79020, AT3G03341, AT3G09430, ABF4, RAPTOR1, AT3G26130, AT3G29305, AT1G03022, MPK3, AT1G17130, AT3G24508, BZIP25, KEA1,
AT5G45740, PI-4KBETA2, AT4G39930, AT1G72110, AT4G20095, GCN2, AT4G25580, CB5-E, AT3G17450, AT1G15930, HPL1, SD3, AT1G64107, NRAMP3, PHOT2, ATS1, AT3G48237, AT1G55365, AT1G45180, AT1G76920, AT5G04420, AT3G04854, AT2G36220, AT5G45020, CLE43,
AT5G22430, AT2G42450, AT2G17360, CYP98A9, CIPK26, AT1G02813, AT1G16445, AT5G60840, AT3G06950, QC, AT3G28193, AT3G02645, ATE2, OVA5, AT3G32200, AT5G14790, PAC, KTI1, AT5G44290, PAP23, AT1G15130, PPa5, AT2G29810, AT5G14730, AT4G10730,
AT2G17710, AT1G53220, PEX11C, AT3G06890, SYP123, PIRL2, AT1G31460, RUG3, AT4G39675, AT5G59070, AT2G07310, AT2G19680, CLE40, CARB, AT2G17350, AT5G22700, PEN3, PDE320, AT2G14045, ZAT6, AT1G65240, AT1G32520, AT5G66390, AT1G04810, AT4G38150,
SGA2, NPX1, AT5G26830, LYK4, AT1G64820, MYBC1, GulLO5, AT3G18250, AT3G21805, ATNTH1, AT3G19430, AT5G23490, AT1G77550, PDV1, EXO70G1, AGP21, AT5G53820, AT3G21215, AT3G12940, TEM1, FTSH11, AT5G02220, AT2G31150, AT3G51870, PUB17,
AT2G32630, AT3G62160, AT1G49680, AT4G04925, AT4G02360, AT2G41760, RPL9, RAB1C, AT1G16650, AT5G10010, AT4G27652, AT2G37780, AT5G25440, PAR1, RABH1c, AT4G33930, AT1G62020, AT5G45469, AT2G44020, AT5G54090, AT5G08500, PSAO, AT5G02180, ATSTE14B, AT1G26710,
AT1G17090, AT1G31220, IQD25, CRTISO, AT4G30540, AT1G68500, GLIP4, AT2G05995, AT1G49500, AT2G34400, NUDT9, CPK34, MEE32, DI21, AT4G32910, AT1G48200, AT5G49555, AT2G37890, TRM14, AT5G48530, AT3G60897, AT1G55170, ENODL19, AT4G00895, DL1E

Family: AP2EREBP
Product: ethylene-responsive element binding factor 15
GEO sample: GSM1925095
